protein folding
Candida tropicalis MYA-3404, Gene Ontology annotations

The process of assisting in the covalent and noncovalent assembly of single chain polypeptides or multisubunit complexes into the correct tertiary structure.

Identifier: GO:0006457
Parent terms: is a cellular process; part of protein maturation
Child terms with annotated genes: protein refolding (1)
Aspect: biological process
Evidence codes: IEA electronic annotation

Genes annotated directly: acts upstream of or within, IEA (48):
- CCT2 (chaperonin-containing T-complex subunit)
- CCT3 (chaperonin-containing T-complex subunit)
- CCT5 (chaperonin-containing T-complex subunit)
- CCT6 (chaperonin-containing T-complex subunit)
- CCT7 (chaperonin-containing T-complex subunit)
- CCT8 (chaperonin-containing T-complex subunit)
- CPR3 (peptidylprolyl isomerase)
- CTRG_00372 (protein-transporting protein)
- CTRG_00442 (peptidylprolyl isomerase)
- CTRG_00496 (chaperonin-containing T-complex subunit)
- CTRG_00518 (putative peptidylprolyl isomerase)
- CTRG_00777 (uncharacterized protein)
- CTRG_01083 (J-type chaperone)
- CTRG_01167 (uncharacterized protein)
- CTRG_02126 (uncharacterized protein)
- CTRG_02536 (tubulin-binding prefolding complex subunit)
- CTRG_02842 (uncharacterized protein)
- CTRG_03078 (uncharacterized protein)
- CTRG_03497 (uncharacterized protein)
- CTRG_03556 (peptidyl-prolyl cis-trans isomerase cypE)
- CTRG_03825 (uncharacterized protein)
- CTRG_03841 (uncharacterized protein)
- CTRG_03849 (tubulin-binding prefolding complex subunit)
- CTRG_04095 (tubulin-binding prefolding complex subunit)
- CTRG_04346 (peptidylprolyl isomerase)
- CTRG_04639 (prefolding complex chaperone subunit)
- CTRG_05172 (uncharacterized protein)
- CTRG_05257 (uncharacterized protein)
- CTRG_05728 (U2-type spliceosomal complex subunit)
- CYP1 (peptidylprolyl isomerase)
- CYP5 (peptidylprolyl isomerase family protein)
- DJP1 (Djp1p)
- DUR1,2 (bifunctional urea carboxylase/allophanate hydrolase)
- GIM5 (Gim5p)
- HLJ1 (type I HSP40 co-chaperone)
- HSP60 (chaperone ATPase)
- HSP90 (Hsp90 family chaperone)
- JEM1 (Jem1p)
- MDJ1 (Mdj1p)
- MGE1 (Mge1p)
- MSI3 (adenyl-nucleotide exchange factor)
- RBP1 (peptidylprolyl isomerase)
- SIS1 (type II HSP40 co-chaperone)
- SSC1 (Hsp70 family ATPase)
- TCP1 (chaperonin-containing T-complex alpha subunit)
- YDJ1 (type I HSP40 co-chaperone)
- YKE2 (tubulin-binding prefolding complex subunit)
- ZUO1 (zuotin)
